GO term: chitinase activity
Species: Schizosaccharomyces pombe
Database: Gene Ontology annotations
Description: Catalysis of the hydrolysis of (1->4)-beta linkages of N-acetyl-D-glucosamine (GlcNAc) polymers of chitin and chitodextrins.
Identifier: GO:0004568
Parent terms: is a hydrolase activity, hydrolyzing O-glycosyl compounds
Aspect: molecular function
Evidence codes: IBA biological aspect of ancestor

Shown not to apply (1):
- cts2 (chitinase): enables, IBA
